# plasmacytoid dendritic cell chemotaxis

Organism: Rattus norvegicus
Source: Gene Ontology annotations
Aspect: biological process
Evidence codes: ISO sequence orthology

The movement of a plasmacytoid dendritic cell in response to an external stimulus.

Genes annotated directly (1):
- Slamf9 (SLAM family member 9): acts upstream of or within, ISO

Identifier: GO:0002410
Parent terms: is a dendritic cell chemotaxis
